# GPBP1 (GC-rich promoter binding protein 1)

Organism: Homo sapiens
Source: ChEA3 tissue library, skin
Content: genes co-expressed with the factor in samples of this tissue

Co-expressed genes (300):
MATR3, ZNF644, SMARCAD1, CTDSPL2, APPL1, PANK3, BRWD1, SLC30A9, MIER3, EIF3E, MBTD1, CEP57, TIA1, RBM27, RAP2A, OSBPL8, ZNF24, PPM1B, DCP2, C2orf69, ARFGEF1, RMND5A, N4BP2, ZNF770, ZNF678,
ZBTB33, ATF7IP, TMEM106B, KRR1, ZNF525, FEM1B, CENPC, LRRC8B, TRIM33, ARL5A, OPA1, STRBP, CCSAP, CXADR, CPSF6, PGAP1, CHD1, UBE3A, OXR1, FAM135A, CUL5, ARHGAP12, U2SURP, CFAP97, ZC3H11A,
PPM1A, STK26, FOXN2, YES1, MIB1, GDI2, HOMER1, STAU2, TASOR, BRWD3, CD2AP, ZBTB10, TAF4B, RIF1, ATL2, ICE2, TCERG1, SP4, TOP2B, CEP44, TPP2, ATAD2B, CSDE1, HACE1, PPM1L,
PPP4R2, PWWP2A, MTX3, REST, PHF3, DDX3X, SMAD5, MARCHF7, PRP4K, CHD7, ZNF711, INO80D, TXNDC16, PJA2, MED13, SUDS3, SP3, WRN, HOOK1, YTHDC2, C9orf72, CREB1, TC2N, ZRANB2, PREX2,
ZNF138, PTMA, RB1CC1, GTF2A1, EIF4B, PGGT1B, IPMK, UBN2, JMJD1C, SLC19A2, USP37, SHPRH, ZBTB6, GABPA, QKI, SMARCA5, ZDHHC17, FAM184A, CBR4, DNAJB14, SH3BGRL2, ANKRD46, ESCO1, ALG10B, ALG13,
TFAM, DENND11, MAP3K2, PPP6R3, SCAMP1, MOB4, BTAF1, BRAF, TRAPPC8, RAB3IP, SPAST, P2RY1, ZNF626, MAP4K3, THAP5, RSBN1L, RP11-255H23.2, MAP3K1, SPOPL, FZD3, AFTPH, FUBP1, NEBL, NHLRC2, SELENOI,
PCMTD2, EPS15, ARHGAP42, PEX1, GCA, SINHCAF, ARID4B, POLI, VBP1, CLASP2, GPR27, NUCKS1, USP9X, CDC42SE2, APLF, LIFR, PPP4R3A, SRPK1, WAPL, PREPL, GAN, RO60, GCFC2, TMTC3, PAXBP1,
ADSS2, NDUFA5, ST13, SDE2, CARNMT1, MARCHF1, NUP50, CUL3, CSRNP3, RNF138, ARHGAP5, TMX1, FBXW7, CLDND1, PCMTD1, ATP7A, PARG, RBM26, MED23, ZNF121, TMEM65, HIPK3, ZNRF2, RIMKLB, PPP4R3B,
SF3B1, CLCN3, PCF11, ZC3H6, ARL5B, TRPM7, ZNF107, TMEM168, CASP8AP2, ZNF254, CANX, HNRNPH1, G3BP1, WDR36, FGFR1OP2, ZNF204P, GPBP1L1, ATP6V1A, OCLN, KLHL24, SNX13, RPRD1A, PUM2, NAP1L2, AP1AR,
LONRF1, E2F5, ZNF431, KCTD3, YIPF6, H3-3A, TULP4, BKGD, PAQR3, EIF4E3, PHF6, RETREG1, RSBN1, MRPL42, MRPS30, KIF21A, GRIP1, PLEKHA1, ZNF91, DICER1, HEATR5B, ZNF681, AGTPBP1, NAB1, KIAA1143,
NACA, ZMYM2, GALNT1, ELF2, PPP1R2, USP6NL, RC3H1, RLF, RBM12B, FAM76B, G2E3, ANGEL2, OGA, ZNF714, MIS18BP1, SLC2A13, WNK3, ZFP14, DMXL1, OBI1, PANK1, JMY, NUDT21, ARAP2, PDZD8,
HNRNPR, ZNF92, SERINC5, ROBO1, PSIP1, ZBTB44, GLB1L3, LMBRD2, CLPX, NUFIP2, HEY2, FBXO3, CMTM6, MRE11, TJP1, GMCL1, ABHD17B, PUS7, RALGAPA1, SLC44A1, RORA, LSM14A, FNBP1L, CAAP1, YTHDC1
